GO term: host cell
Species: Canis lupus familiaris
Database: Gene Ontology annotations
Description: A cell within a host organism. Includes the host plasma membrane and any external encapsulating structures such as the host cell wall and cell envelope.
Identifier: GO:0043657
Parent terms: is a host cellular component
Aspect: cellular component
Evidence codes: IEA electronic annotation

Genes annotated directly (1):
- LOC119866208 (importin subunit alpha-1-like): located in, IEA
